# Ikzf1 (IKAROS family zinc finger 1) (part 3 of 4)

Organism: Mus musculus
Source: TFLink, small- and large-scale evidence

Targets, continued:
Sgip1, B3gnt9, Igf1, Abt1, Alg11, Pbx1, Riok2, Ca8, Zfp459, Ch25h, Rbfox2, Ranbp1, Casp3, Psmd3, Rabif, Trip12, Ddx46, Tprg1l, Mia3, Mitf, Upb1, Eef1g, Spp1, Cfap298, Szrd1,
Cacna1s, Ebp, Timm22, Zcchc4, Dele1, Tmem109, Auh, Trim50, C1qtnf1, Zbtb26, Cox4i1, Cd36, Dapp1, Cdc20b, Eif5b, Tex264, Prkce, Bola1, Ing5, Cflar, Plekhg2, Pnck, Phf11b, Elf3, Atn1,
Ankrd17, Igkv2-109, Slc6a21, Nup85, Nap1l2, Zbbx, Yars1, Mtnd2, Lrrc59, Hip1r, Cldn34c1, Rasgrp4, Nus1, Cntln, Fev, Odf2l, Mrpl47, Plekhh2, Dnase2a, Zbtb34, Ywhaq, Evi2a, Cgnl1, Plekhm3, Hoxa9,
Nbeal2, Tifab, Slc36a1, Crtc3, Sel1l, Adcy6, Tbl1xr1, Nuak2, Cd69, Areg, Mettl25b, Cpox, Arfrp1, Slc7a6, Nono, Gopc, Ube2v2, Hp1bp3, Pcnx3, Gpr146, Chst8, Slc1a2, Ppp2cb, Ak5, Lef1,
Elovl6, Ttn, Sack1h, Trim67, Fxyd5, Cfp, Cnp, Sike1, Kcnt2, Btbd1, Fdft1, Cbarp, Trpm5, Paxbp1, Asb7, Chuk, Cux1, Dusp13, Spryd3, Cacnb4, C2cd5, Gtf2e2, Pim3, Zfp326, Proser1,
Fam220a, Tent5a, Mif, Dusp5, Phf7, Prss46, Zkscan2, Abtb2, Arid4a, B3glct, Dok4, Napsa, Pgrmc2, Nol12, Smap2, Immp2l, Ube2a, Dnajc17, Cxcr1, Scn4b, Rnf113a1, Rap1gds1, Kif7, Sgsm3, Zbtb17,
Shprh, Glipr1, Pitpna, U2af1, Naa20, D16Ertd472e, Chchd4, Mapkapk3, Hcls1, Rnmt, Zfr, Pxylp1, Plekha8, Sh2b2, Rab2b, Asb16, Gnb2, Wdfy3, Tom1, H2ac6, Gm28308, Gpr176, Fbxo24, Fbxo33, Clic5,
Atg2a, Fndc11, Mre11a, Hapln2, Wdr24, Gps2, Ddx17, Pcnp, Rev3l, Snrnp200, Katna1, Hnrnpa2b1, BC025920, Lss, Tigar, Kpnb1, Zfp961, Celsr2, Sacs, Lcn2, Pym1, Gar1, Rundc3b, Pxmp2, Prss42,
Pidd1, Spin4, Tmem140, Zfp189, Atp5f1c, Sox14, Zranb3, Arhgap18, Spout1, Cpeb3, Psmd10, Ddx24, Fndc8, Acp5, Lrrc46, Anxa3, Msh5, Lcmt2, Prcc, Rtkn, Tbcc, Tmem150b, Rnf139, Akip1, Syn3,
Trbv5, Larp7, Eif3c, Rccd1, Edf1, Srgap3, Gbp4, Pold3, Chtf18, Eif4enif1, H2ac18, Atxn7l3b, Snrpa, Nkrf, Kif21b, Ccdc177, Serpinb9, Megf8, Il22ra2, Zfp292, Wdr5b, Ip6k2, Lingo1, Atp5mc1, Polr1f,
Fam98b, Gfap, Plekho1, Zfp503, Lrif1, Psmd2, Zkscan17, Ttll5, Stk25, Trav9-2, Zwint, Alms1, Zfc3h1, Ednrb, Mapk9, Rasl2-9, Tada1, Lyar, Ift70a2, Itpripl1, Rgs18, Dapk2, Rhbdd3, Orai3, Uros,
Sit1, Uqcc4, Slc25a27, Btrc, Pabpc4, Syt2, Zfp407, Kin, Brap, Rora, Prr7, Ap3s1, Fbp1, Otud5, Zfp322a, Calhm6, Creb3l3, Mgst2, Crisp3, Prmt2, Lrrc1, Slain2, Spi1, Itm2c, Traf2,
Siglece, Gpatch3, Sirt7, Zdhhc16, Khk, Nup37, Kcnu1, Pdia3, Arsi, Efcab11, Vamp4, Gmeb1, Psmd5, Zfyve27, Rab3il1, Stx7, Cryz, Dusp12, Cherp, Scyl1, Tmem263, Erich2, Zc3h12a, Chtf8, Acer2,
Pcgf5, Atp13a1, Cldn10, Pycr2, Rps20, Smurf2, Enah, Ndufaf8, Acadm, Mrpl21, Gask1b, Zfp984, Flrt3, Ahcyl2, Tep1, Abhd12, Ralgds, Il6st, Akirin2, Xpnpep3, Agtrap, Zmym6, Zfp606, Rab13, Elovl1,
Rsrp1, Rtbdn, Itgb3, Rpp30, Slc49a4, Ntn1, Ecd, Gm5617, Zbtb3, Pcsk4, Ubqln4, Nr4a3, Pfkl, Syne3, Egfl7, Cox5b-ps, Jkamp, Il20rb, Orc3, Ccdc69, Nle1, Dtx3l, Arv1, Naa25, Nuak1,
Hif1a, Senp1, Klc1, Dpy30, Zdhhc14, Zfp574, Tcof1, Bsg, Glra1, Oasl2, Donson, Ahdc1, Ifitm3, Dctn2, Dennd1b, H2bc27, Cth, Rpl23a, 4933427D14Rik, Ddx20, Cdc42se1, Bcl2l11, Ccr7, Catsper2, Pja1,
Klc4, Sall4, Gm2174, Tpbg, Sec61g, Edc4, Smndc1, Mybpc2, Mettl2, Cklf, Lmo7, Gm3468, Prim2, Glis2, Prkrip1, Pom121, Dpm2, Cd2, Sfpq, Ptms, Zfp551, Ext1, Sp4, Dnase1l3, Rps15,
Mospd2, Actr8, Lig3, Ngb, Cln6, Fgr, Ythdf2, Tmem168, Csnk2a1, Sar1b, Eif2ak4, Lrp2bp, Vax2, Macrod1, Ccr3, Rap1gap, Patl1, Ccdc180, Trmt5, Limd1, Ncoa4, Vps35, Prkdc, Lgals9, Rcbtb1,
Lrrk2, Derl1, Coq5, St3gal3, Col27a1, Cep131, Smpdl3b, Tbc1d10a, Arrdc3, Ttc16, Spata7, Ppp1r13l, Armh1, Smarcc1, Klhl18, Zpld2, Cep192, Igsf3, Mrpl45, Hipk3, Tax1bp1, Gen1, Saraf, Ptpro, Tmcc1,
Gpatch1, Smpd3, Skap1, Vipr2, Inpp1, Cxcr5, Tmbim4, Dtx4, Zfp874b, Cops5, C1ra, Prn, Treml2, Plat, Kyat3, Xcl1, Gtpbp10, Podnl1, Pex11a, Zfp944, Lrch4, Zfp667, Fbxo32, Treml4, Stx5a,
Blm, Mgat4e, Glipr2, Clec12a, Usf2, Xab2, Mccc1, Prmt5, Nrbf2, Rala, Cog8, Abcd1, Vipas39, Nr2c1, Hnrnph2, Mef2b, Scrib, Kcnk10, Gmip, Spry4, Zfp719, Med7, Tnfaip3, Impa2, Taok1,
Aqp9, Epb41l4b, Arhgef4, Tgfa, Rxfp1, Tmem121b, 2310009B15Rik, Stk40, Dnal1, Josd1, Wdr47, Kpna4, Tmem256, Tbc1d32, Pcna, Sec24d, Suv39h1, Itprip, Hes7, Fam81a, Emc8, Arid5b, Dync1li2, Togaram1, Tnfaip1,
Tlr11, Ulk1, Rab5a, Gm28043, Dusp28, Rnf39, Nrxn1, Npdc1, Dnajc7, Mrpl49, Ddx6, Thg1l, Tex261, Spn, Tcam1, H2bc12, P2ry13, Brsk2, Lemd2, Cript, Spag7, Pou6f1, Zpr1, Top3b, Nek7,
Kat8, Cox7a2, Capn15, Ints6, Chdh, Rgs2, E2f2, Crim1, Rcor1, Spata2l, Zfyve16, Prtg, Cfb, Mettl18, Nampt, Dhrs13, Wwox, Mark4, R3hdm2, Slc9a8, Col23a1, Dhfr, Fip1l1, Btbd9, Ift52,
Klhl8, Hpdl, Smim26, Glmn, Ttc3, Islr2, Ythdf3, Ipo7, Rwdd1, D5Ertd579e, Cd46, Btbd7, Trp53bp2, Rps8, Plxnb1, Orc6, Pygo2, Pole, Fgf18, Thoc1, Mthfsl, Tmem176b, Cct7, Ntng2, Yipf5,
Mlf2, Phf20l1, Phospho2, Fbxl14, Haus1, Atxn1l, Gatc, Il12a, Sugp2, Arsg, Slc9a9, Cox15, Ripor2, Rem2, Stab2, Fam76b, Mctp2, Plcd1, Rin3, Aurkaip1, Crot, 9530068E07Rik, Gpbp1l1, Katnal2, Slc9b1,
Map2k2, Psmd8, Rpsa, Igsf8, Brd3, Kcne3, Accs, Sf3b6, Anxa1, Derpc, Ube2m, Upp1, Ntrk1, Sh2d5, Scimp, Pradc1, Msrb2, Ranbp10, Stat5a, Socs3, Gpat4, Fktn, Cyp4f16, Ctsh, Cx3cr1,
Opn3, Kifap3, Fbxl13, Errfi1, Mapk13, Emid1, Caml, Tomm70a, Plekhg5, Mfng, Macir, Jmy, Efhc1, Lipg, Tfb2m, Gpr84, Dnajc9, Tubb2a, C1rb, Commd10, Strip1, Rwdd3, Gpn1, Sfxn4, App,
Pus7, P2ry10b, Tpmt, Fau, Zfp229, Ushbp1, Fkbp5, Aida, Tomm40, Nrde2, Ube3c, Zfp974, B9d2, Osbp, Dtx3, Foxo1, G0s2, Pdgfra, Iscu, Mmadhc, Dyrk2, Pex13, Srl, Zfp729b, Troap,
Lrrc40, Ms4a6d, BC029722, Rpl4, Fbxw4, S100a10, Plag1, Pdcd11, Card14, Zfp61, Osgin2, Als2, Zfp335, Hddc2, Ap2m1, Ammecr1, Aen, Arhgef40, Asl, Nup214, Maoa, Slc25a45, Dffb, Sap30, Thsd1,
Pabpc5, Or9e1, Slc39a6, 4930404H24Rik, Rpl7a, Hspa9, Mt2, Mvp, Rara, 2610318N02Rik, Alcam, Traj37, Jade1, Stk3, Ints6l, Pcdhga11, Tnfsf4, Selenbp1, Amd1, Fmnl3, Wsb2, Cnot9, Vti1a, Ube2t, Tax1bp3,
Bean1, Sumo1, Clgn, Tmem273, Gbp8, Prpf4, Egr2, Cdc37, Ctrc, Ca9, Ptk2b, Rnf168, Irf7, Paxip1, Siah1a, Gk5, Arl8b, Celf1, Pts, Fam167a, Srsf10, Tcta, Igkv14-111, Myo1c, C2,
Trmt1l, Serpinh1, Trav1, Mad2l1, Mrpl39, Psmd6, Fbxl4, Dcaf5, Oacyl, Mtm1, Mrpl57, H2ac12, Csnk1d, Slfn2, 3300002I08Rik, Ankrd60, Vps26c, Spon2, Chac2, Csk, Nme1, Mterf3, Lamc1, Zeb1, Sfxn2,
Zpbp, Ankrd50, Limk1, Coro6, Actr5, Hmgcl, Rtl5, Snrnp48, Polr1h, Ulk2, Vnn3, Dym, Slamf7, Cstf2, Xrra1, AW146154, Azi2, Azin1, Rsad1, Cenph, Carhsp1, Zfp945, Nudt16, Kazald1, Ceacam2,
Ufc1, Efnb1, Mat2b, 6820408C15Rik, Rnf145, Hhat, Acap1, Rabl6, Haus3, Pcnx4, Tdp1, Stxbp3, Mms22l, Slc18a1, Prkcb, Kpna6, Lrrc49, Tpt1, Gorasp1, Trp53inp1, Nxpe5, Ocrl, Tm6sf1, Abca4, Trim47,
Psme1, Rpe, Spmip7, Rrm1, Tsga10, Chek2, Ripk3, Acot2, Hdgfl2, Hars2, Cox7c, Gpalpp1, Nit2, Gfra1, Igkv1-88, Cldnd1, Gm10964, Ccdc124, Slc35d2, Chst14, Upf2, Elk4, Tmt1b, Tars1, Gm20517,
Mrc1, Tenm4, Sf3b4, Tma7, S100a1, Lysmd4, Slc6a6, Clybl, Tex2, Taf1, Slc25a32, Catsperg1, Zcchc9, Ddx59, H2-Q1, Lrrc42, Fbxo8, Entr1, Aimp1, Znhit6, Elob, Pcdhgc4, Lgr6, Usp48, Macrod2,
Nxph3, Sqor, Tmco6, Ciz1, Dhodh, Armc8, Runx3, Pml, Nudcd3, Bloc1s5, Shkbp1, Tmtc4, Ndufs2, Mrrf, Slc10a3, Vdac3, Ccnf, Myl6, Gm10643, Atpaf1, Dtx1, Pex5, Cul3, Gpr162, Cd101,
Pomk, Lnpep, Rad23a, Mak16, Mindy3, Asxl2, Tmem35b, Gm20390, Zbtb45, Spns3, Mrpl18, Dysf, Mydgf, Fuz, Snrnp40, Aspscr1, Mrpl35, Ocel1, Mtnd4l, S100a4, Hlcs, AI854703, Kcmf1, Paox, Naip1,
Gon7, Bach1, Pbx3, Tmem106b, Ppm1l, Tsku, Atp5pd, Rbpjl, Ctxn2, Ikzf4, Ubfd1, Zfp605, Asah1, Wars2, Fos, Golga3, Tubg2, Rbsn, Mapk8, Kctd11, Pigb, Mcub, Sptbn1, Pbx2, Amigo2,
Dzip1l, Micu2, Pnpla8, Riox1, Pprc1, Trav6n-6, H2-DMb1, Chd6, Zhx3, Gabrr2, Sgo1, G6pc3, Zwilch, Slco4a1, B930094E09Rik, Pisd, Trit1, Gm19684, Cox14, Acap3, Epha3, Smim41, Uba2, Rere, Bacc1,
Gprc5b, Dpy19l3, Cenpw, Lrtm3, Bdp1, Dab2ip, Thap3, Camsap1, Slc23a1, Tcp11l2, Lmo2, Myh9, S100a3, Hnrnpr, Septin9, Snx5, Vcpip1, Tbcel, Nek11, Smim1, Pagr1b, Lime1, Cacna2d2, Acot11, Prkcg,
Timm23, Hprt1, Dusp18, Psme3, Specc1l, Pi4k2a, Fhad1, Gfi1b, Acsl5, Sema4b, Stk26, Dnajc21, Dolpp1, Zfp473, Lzts3, Ift22, Slc52a3, Mrpl32, Tmeff2, Syvn1, Pdss2, Eng, Tff3, Erlin2, Mrpl2,
Fiz1, C1galt1c1, Mcat, Hsp90b1, Gm8369, Pam, Cbll1, H2ac13, Efcab9, Mrm3, Aadat, Vcf2, Nans, Pcp4, Map3k20, Smyd4, C3, Anxa7, Fhl1, Trim32, Ap1m1, Tlr2, Vat1l, Zfp874a, Pom121l2,
Lbx2, Gm20479, Becn1, Clec2i, Srf, Krabd3, Imp3, Mfap3l, H2-T22, Irf8, Fbxl8, Yeats4, Tnnt1, Chic2, Lysmd1, Aip, Bop1, Rock2, Bcas3, Crct1, Inka1, Ramac, Pold4, Osm, Mau2,
Pdcl, Fbxw7, Cab39l, Cacnb2, Klra5, Fnta, Nfkbiz, Skic3, Fcho1, Septin6, Mettl22, Sem1, Nkg7, Plxnb2, Foxk2, Siral2, Batf, Ptges3, Sugt1, Brpf3, Lrrk1, Casp6, Kctd21, Rfc1, Pbk,
Gtf2a1, Bckdha, B3galnt1, Mtnd3, Zfp672, Cfh, Trim12a, Sacm1l, Exoc1, Tmem218, Nudt17, Abcf2, Alg14, Tspan9, Mzf1, Ptgs2, Fosb, Zfp784, Bcam, Edrf1, Mcrs1, Arhgef5, Prdm15, Vps45, Vangl2,
Ergic3, Acot8, Ist1, Fam184a, Spag9, Phf8, Qpctl, Zcrb1, Glt8d2, Edn2, Yipf2, Hdgf, Zfp30, Plgrkt, Cnih2, Senp3, Vapb, Adamts6, Wdr81, Kdm8, Zfp354c, Mrgpre, Zkscan16, Tsen54, Morn5,
Tmem220, Gdap2, Slc26a9, Gm9837, Ntmt1, Fen1, Trim12c, Skic8, Ikzf5, Acat3, Ttc9b, Gtpbp3, Kctd2, Banf1, Mzt1, Elmo1, Ndufs7, Ptma, Kdelr1, Diaph2, Rgs3, Psme3ip1, Arl11, Amotl2, Pgap6,
Bdkrb1, Hemk1, Kcnab3, Pex26, Fyn, Rln3, Psma3, Pax6, Mrps18a, Slc25a20, Abcc1, Ctxn1, Plac8, Znrf1, Slc39a13, Cfap36, B3galt4, Mia2, Xpc, Ptpn2, Xrcc1, Fbxl19, Ube2g1, Mpp2, Psmc1,
Wdr76, Pik3r5, Ooep, Atp5mc2, Colq, Dhrs7, Rxylt1, Coro7, Samd9l, Xpo7, Tinf2, Garin1a, Bcl9, Impa1, Lrig1, Pcdh19, Rmdn1, Scamp1, Prps1l3, H2bc7, Pa2g4, Fgfrl1, Pgbd5, Nudt4, Ube2j1,
D930048N14Rik, Scn3a, Cxcl11, Gba1, Baz1a, Ss18l1, Msh6, Sall2, Ndufab1, Clock, Ston2, Tmco1, Fer, Ccdc6, Tmed7, Prss27, Tubb4b, Trp53inp2, Cfap100, Fdx1, Apool, Cfap300, Lrfn1, Perm1, Clec4a4,
Pnrc1, Slc39a1, Zranb1, Txlna, Zfp236, Ubash3a, Grhl3, Cdk2ap2, Adgb, Pigg, Thoc2l, Atp7a, Neurog3, Pcdhga12, Myo5b, Chd4, Septin1, Rragb, Padi2, Sgta, Ttc8, Dpp7, Il2ra, Rad50, Tarbp1,
Wdcp, Adam11, Gtpbp2, Gpr160, Gpaa1, Zcchc2, Parp3, Zc3h12c, Kdm2b, Adar, Cpap, Trav6-1, Rfx3, Tmtc3, Cabin1, Gnl3l, Igkv2-137, Pknox2, Ddx10, Gm10837, Nudt1, Scaf4, Fyco1, Tmem186, Lratd2,
Rpl22l1, Mmp19, Mccc2, Dvl1, Chic1, Tm9sf1, Ssr3, Eif2ak2, Coxfa4l3, Cd19, Golga4, Cdip1, Hyal1, Lmbr1l, Desi1, Mnat1, Rhbdl2, Hoxb3, Dock9, Bspry, Tmem201, Adam15, Chaf1b, Ino80e, Flot1,
Brsk1, Erfe, Pdzd8, Nop56, Mtrr, Mgat4a, Maskbp3, Rab27b, Slmap, Fam107b, Ap2a2, Msto1, Vcam1, Mcemp1, C5ar1, Trgv7, Ndufs5, Tent4b, Pycr3, Vps16, Oser1, Bcl2l14, Nckap5, Gpr35, Foxn3,
C1galt1, Nt5c2, Igkv15-103, Hsdl1, Utp6, Pde8b, Tcf25, Slc35a5, Spata24, Slc2a3, B2m, Mapkapk2, Atp2a2, Rcan1, Zfp560, Lrrc36, Sfmbt2, Ost4, Odad1, Zfp653, Gtf3c3, Tra2b, Ifi205, Rnf144b, Pak1ip1,
Zfp763, Sun2, Cyth4, Cyb5d1, Galnt9, Arl1, Rp9, Pfkm, Ccdc127, Ptch1, Ube2q1, Arid4b, Tank, Zfp267, Hnrnpa3, Stap2, Parp4, Utp3, Copz1, Igkv1-131, Cimip2a, Map1lc3b, Mbtd1, Tmem125, Alg2,
Arhgef1, Eif5a2, Atg4a, Zbtb32, Tcea1, Rnf4, Psmd9, Csrnp2, Nog, Gemin8, Pigx, Trp53i11, Tti2, Ssbp1, Phactr1, Fam169b, Mtpap, Med10, Fam193b, Gbp11, Ksr1, Prdx3, Arid5a, Pgap1, Fam13b,
Zbtb43, Nhp2, Rnasek, Pdap1, Usp38, Styxl1, Spidr, Spice1, Dok7, Hycc2, Cacfd1, Rmc1, Ninj1, Gde1, Efcab5, Chpt1, Ccdc192, Zfp853, Myc, Ric8b, Gphr, Bpi, Zfp182, Rps7, Pear1,
Ccr10, Apbb1ip, Rtf2, Naa50, Cpne9, Tbc1d12, Serac1, Dnttip2, Ror1, Mr1, Trap1, Prim1, Tdrd5, Ca14, Map4k4, Lyz2, Tgfbr3, Zswim2, Fbxl15, Tspo2, Ccnb2, Ndufa10, H2-DMb2, Bpgm, Pde4dip,
Cnnm2, Lsm10, Jrk, Cetn4, Mtarc2, 1810010H24Rik, Tmem119, Ptbp2, Zfp64, Gna15, Rad9b, Fam98a, Phyh, Kxd1, Srcin1, Wwp2, Timm9, Prdm2, Hacd1, Srms, Tjp3, Zfp809, Mrps35, Usp45, Ralb,
Rerg, Mpp1, Spns1, Vcpkmt, Zfp69, Eef1akmt1, Dbndd1, Mpp7, Pelo, Akap1, Mrps21, Slc23a2, Tomm40l, Pik3c2a, Naa60, Rnf167, Mettl15, Hsd17b7, Gpc3, Osbpl5, Uhrf1, Kcns1, Elf5, Frat1, Rufy2,
Slc6a4, Il12b, Gspt1, Mycbp2, Bag3, Slco4c1, Slc17a9, Ttc27, Rpp14, Mpzl3, Hnrnph3, Pmm1, Vbp1, Golm1, Sec14l2, Atmin, Cd200r1, Vpreb1a, Mat2a, Ints12, Hmgxb3, Limk2, Slc44a3, Rps14, Epc2,
Rhpn2, Rhobtb3, Galnt3, Terf2ip, Tmx3, Tmem156, Vps13b, Slc35f5, Traf3ip3, Kctd9, Adi1, Mrm1, Prmt9, Nrp2, Ceacam19, Ercc5, Cep95, Tek, Filip1l, Igkv9-120, Gm10384, Gng7, Fastkd5, Gabbr1, Kctd14,
Zmat1, Apoe, Crebl2, Per2, Naprt, Mthfr, Thap4, Alg8, Ulk3, Spef2, Chfr, Igkv3-1, Ifit1bl2, Man2b1, Ccdc77, Asb1, Inpp5e, Map10, Ascc3, Afap1l2, Lsm1, Ppm1h, Scly, N4bp2l1, Elovl2,
Kcnj4, Foxc1, Sco1, Hspa1b, Nrf1, Mrps14, Ripor3, Rassf4, Hmg20b, Hyal3, Fam133b, Sema7a, Amfr, Saxo2, Zfp398, Nfrkb, Septin7, Cimap2, Csnk1g2, Edar, Ciao2a, Ift74, Cdc14b, Pou4f1, Ebag9,
Ly6e, Bud23, Mrpl50, Gm5431, Mbd5, Bloc1s6, Plod2, Vps50, Mansc1, Hint1, Drosha, Acbd3, L1td1, Smarcad1, Nabp2, Epb41l1, Gng2, Ola1, Tgoln1, Gabpa, Zbtb39, Cops8, Cep104, Ndfip1, Uqcr11,
Trappc3l, Setd2, Il17ra, Mtrex, Oma1, Usp4, Dync1i2, Sgo2, Cd72, Rpl35, Spin1, Sprtn, Med31, Mysm1, Xlr4a, Dtd1, Mrm2, Zc3h18, Cyb5r4, Foxa1, Rce1, Ncdn, Klrb1c, Nbeal1, Rogdi,
Hnrnpf, Gm3739, Marchf5, Vps36, Usp20, Ap3b1, Cdc27, Scamp2, Cox18, Rhobtb2, Tnni3, Txnrd2, Tvp23b, Pdzd4, Gm5148, Erich3, Kdg4, Kirrel2, Spaca6, H2az2, Plaat3, Slc38a7, Rabepk, Uchl1, Snai1,
Tmem120a, Kcnj1, Sstr2, Nsmce2, Tomm34, Rnft2, Canx, Gadd45b, Efl1, Cox7b, Pafah1b3, Snx12, Ralbp1, Mars2, Snrnp70, Pcmtd1, Ccz1, Spink10, Spaca7b, Oxnad1, St7l, Ndufb11, Irf4, Ssx2ip, Vsir,
Gm2a, Pde12, Dctd, Xirp1, Mfap1a, Abhd11, Rnf227, Itga3, Pnpt1, Gpsm3, Stx18, Blcap, Anapc5, Ackr3, Trmt61a, Tkt, Psmb9, Tmed1, Ncaph, Efnb2, Sh2d6, Ykt6, Chga, Gatb, Coro1b,
Rpl17, Glis1, Cngb1, Cdc14a, Hook1, Eif2d, Pkn2, Pdia5, Trgv6, Plxna2, Dgat1, Osbp2, Tatdn1, Nsun2, Mast3, Tmem94, Srrm1, Dnaaf19, Tox4, Pla1a, Gna14, Nubp1, Dlx1, Dok3, Etaa1,
Tpp2, Uri1, Mtcl1, Lsg1, Tfpt, Ctsz, Mttp, Pnn, Gtf3c5, Mmgt2, Ly6c2, Epc1, Vamp3, Fbxl6, Ube2e1, Kmo, Coq8a, Rmp64, Oscp1, Pcid2, Mbnl3, Pbxip1, Morc2a, P2rx4, 2310057M21Rik,
Zfp773, Chsy1, Oas1a, Nt5c1a, Lnx2, Pabir2, Lrrc24, Garin1b, Copb1, Btbd16, Tbl2, Foxp4, Gramd2a, Cttnbp2nl, Anxa5, Pld4, Dgat2, Uxt, Dusp2, Bbof1, Zfp3, Tbc1d17, Amot, Camk2b, Cnst,
Malsu1, Lamp2, Cep55, Nsf, Tmem53, Mtmr6, Mrps25, Mettl25, Dhrs3, Sack1f, Kmt5a, Or5af1, Ddx42, Slc4a7, Zfyve9, Eif4e2, Nlgn3, Zfp839, Armcx4, Tmed5, Zfp212, Cibar2, Ccdc92, Pwp2, Trim6,
Fam8a1, Mlf1, Zfp276, Rttn, Efna5, Adamts10, Gga1, Dnajb5, Raf1, Cog3, Klf16, Nphp3, Emx2, Grpel1, Cmc2, Gadd45a, Sf3b2, Sfswap, Tnfsf14, Zfp53, Tcn2, Gpr155, Was, Gemin7, Lclat1,
Fbxo36, Tcirg1, Sult6b2, Bloc1s4, Bag5, Gnpda2, Gcnt1, Cdc25a, Rnf144a, Zfp788, Osbpl10, Tmem65, Kctd12, Ahcy, Ddx3x, Rps16, Dennd4c, Emc4, Ripk2, Spg11, Sp7, Arpp21, Slpi, Tfcp2l1, Prdm8,
Top1, Abcb6, Hmgn5, Hgs, Gys1, Kcna3, Gata1, Cd300e, H2ac15, Kazn, Ilk, Rgl2, Med8, Sesn3, Coa4, Fv1, Sgpp1, Plekha6, Gse1, Qsox2, Hsd17b14, Tsr1, Rsl1d1, Prss43, Mfge8,
Spred1, Pax2, Ints10, Hsp90aa1, Gdf9, Dip2a, Aplf, Apmap, Itih1, Fam241a, Rnf121, Max, Cd81, Pef1, Fan1, Amacr, Msl3l2, Phtf1, Stk32c, Zcchc24, Rbm15, Zfp942, Rasgef1a, Trim68, Rbm3,
Prkcz, Dnase1l1, Aox1, Dhcr24, Mllt6, Cartpt, Tk2, Cdk15, Ddi2, Nol4, Taf10, Ptgr3, Ehbp1, Trpm2, Ppa1, Arhgap6, Uqcrfs1, Pdk2, Anp32b, Actn4, Lgalsl, Trappc10, Gm5111, Crtc1, Slc8a2,
Eif3e, Rnf11, Rai1, Ung, Stag2, Kcnc1, Swt1, Gtf3c6, Coq3, Rab3gap1, Pacsin2, Kif5c, Nucks1, Cracr2b, Babam1, Mcam, Gm527, Tnks2, Nherf1, Igkv6-25, Arfip1, Plekhb1, Taf12, Prnd, Lig4,
Cstad, Plekha2, Tspan33, Mxd3, Ogdhl, Prpf40a, Jak3, Acvr1b, Epha2, Tcl1b1, Cfap97d2, Rcor2, Tamm41, Urm1, Rps24, Vps35l, Entpd5, Cotl1, Ttc19, Dab2, Magi1, Npy4r, Pet100, Agpat3, Pgam1,
Wee1, Slamf8, Sdf2l1, Zfp760, Heatr6, Lamtor5, Ttyh2, Akt2, Zfp1006, Eif3d, Tbck, Zyx, 4930550C14Rik, Snrpd1, Strn4, Samsn1, Prr11, Slc16a1, Ube3b, Ppp1r3e, Cd300ld3, C1ql1, Toe1, Pias2, Pou2f1,
Rai14, Armc9, Stard5, Cdk5rap3, Mknk2, Lrrc75a, H1f1, Slc25a5, Emilin2, Pcdhga8, Atp11a, E2f7, Sra1, Pik3cb, Golga5, Pabir1, Afmid, Slc39a14, Ddx39a, Adam8, Dnaaf8, Timp3, Mc5r, Lbhd1, Arid2,
Maml3, Brf2, C1ql4, Plekha5, Scg3, Ttc39b, Taf15, Synj2, Treml6, Hnrnpul2, Slc66a3, Coq9, Hook2, Slc41a2, Rftn1, Abi3, Cmpk2, Thoc7, Gm10840, Tnfrsf8, Acad12, Ppp6r3, Stk11ip, Slc25a44, Rpl41,
Orc5, Ebf2, Cdk5, Cops7b, Med13l, Mreg, Ccdc162, G430095P16Rik, Cldn12, Cnih3, Pde6a, Eya1, Slc12a5, Aagab, Arhgap31, Slc35e4, Atxn3, Depdc1b, Fahd1, Col6a5, Wdr43, Scfd1, Rab35, Fkbp15, Cdc5l,
Zfp619, Ccdc191, Sec24b, Ess2, Vegfb, Myd88, Pdhb, Lfng, Rps27a, Rgs10, Etfb, Il1r2, Mogat1, Twf2, Tgfb1, Rab34, Nsun7, Apcdd1, Cd40, Cpsf2, Cfl1, Slc39a4, Chil5, Matcap1, Arhgap20,
Cnga1, Lsm12, Safb2, Mettl24, Fgf11, Suco, Polr2i, Gstt1, Hsph1, Acer3, Rras2, Wdr75, Trdmt1, Scp2, Eif2b2, Oxsr1, Flt3, Vps4b, Rhob, Eif5, Synpo, Ndufaf4, Slc18a2, Washc5, Syngr3,
Zdhhc2, Rusc1, Plekha3, Polr2c, Gng14, Mrpl46, Eeig1, Plk3, Peds1, Ptpn9, Cdk18, Smim14, Uqcc1, Snu13, Rpl7l1, 4931422A03Rik, Evpl, Zcwpw1, Casp8, Cbx2, Mad2l2, Cdc42ep4, Capza2, Lrch3, Slc25a25,
Rilp, Gml2, Cebpe, Rasl11a, Hibch, Nufip1, Trappc5, Rcc2, Pgm2l1, Zfpm1, Blnk, 2810408A11Rik, Ube2j2, Surf6, Rnf25, Sh3bp5l, Ttc34, Ubald1, Pigh, Rwdd2b, 4930519G04Rik, Ift46, Celf6, Erp44, Clk1,
Ezh2, Homez, Lmnb2, Pld3, Zfp444, Usp39, Arhgef12, Cacna1b, Prss32, Tmem184b, Flrt1, Setx, Zfp36, Cxcl16, Lap3, Mrpl17, Dennd1a, Zfp770, Ipo5, Pcgf6, Pramel12, Slc17a5, Med9, Ankrd23, Ctnnbip1,
Gm9936, Rnasel, Ccdc91, Maged1, Ptp4a2, Ttbk2, Pirb, Ddx21, Rab2a, Vhl, Eif2a, Vrk1, Plekha7, Ptrh1, Rnf34, Helq, Tasl2, Galnt12, Ap5z1, 4930553M12Rik, BB014433, Tmem18, Ube2h, Cd160, Dtwd2,
Tmod1, AB124611, Shank1, Tasor2, Cdhr5, Zfp696, Rpl5, Mepce, Rin2, Phyhip, Atp6v0d2, Hnrnpd, Pex11g, Ankra2, Kbtbd11, Tedc1, Septin5, Gpat3, Adcy7, Rc3h2, Unc13a, Dnai2, Strbp, B3gnt8, Map2,
Capzb, Ssbp4, Gm8206, Ubtd2, Adcy9, Mrpl33, Tmem144, Meaf6, Fancc, Ca7, Ssu72, Elp5, Cpsf1, Usp1, Abl1, Mtnd1, Slc52a2, Uqcc5, 4930523C07Rik, Or6e1, Kynu, Ddx18, Upf3a, P2rx7, Alkbh2,
Naa35, Cpsf7, Bicdl1, Zcchc14, Hpse, Hdac7, Csnk2a2, Ankrd42, Srpk1, Gimap5, Gm10800, Mrs2, Mthfd1, Cfap97d1, Bud13, Sypl2, Ell3, Ldha, Foxn2, Rab7, Ikbip, Grin2c, Tiam1, Phf5a, Ice1,
Nucb2, Guk1, Eefsec, Ube2w, Pip4p2, Iars2, Atxn2, Chn1, Tmem143, St13, Sox15, Nxpe2, Ada, Alkbh1, Dynlrb1, Tmem237, Bnip3, Vrk2, C1qb, Ptpra, Rnf169, Limd2, Clstn3, Cacnb1, Prickle3,
4933430I17Rik, Crnkl1, Mmrn1, Bpifb4, Gnb1, Sord, Tcp11, Eif1ax, Etv2, Rbm12b1, Pwwp2b, Cmc4, Epm2aip1, Fam227b, Gk, Taf13, Rps4x, Poc5, Nicn1, Mettl1, Eno1, AU040320, Phf11, Aven, Igkv6-32,
Rab11fip4, Dsn1, Rb1, Plxdc1, Gm10382, Rap2c, Adat1, Irf1, Cadm3, Cd2ap, Rnf8, Cad, Abcc3, St6galnac2, Sh2d2a, Adprm, Tmprss4, Calm3, Hfe, Kif2a, Slc25a4, Ggact, Eif4a2, Nt5m, Cdca7l,
Cmss1, Trav17, Api5, Fhip2b, Aup1, Fbxo40, Igkv2-112, Zfand1, Yipf3, Usp5, Slc50a1, Apba1, Foxo6, Ankrd37, Hdac6, Cd27, Dnajb9, Gprasp1, Hnrnpc, Rab37, Hemgn, Fam89b, Brdt, Aasdh, Ndufa5,
Hmga2, Zfp827, Osbpl8, Txnl1, Zmat2, Ccng1, Rps6ka4, Cdc42ep2, Dhx33, Mms19, Pskh1, Tagap, Myof, Arfgap2, Ndufa9, Haus8, Cyb561d1, Gp9, Tspan14, Dhx38, Zfp566, Mdh1b, Cnep1r1, Pacsin3, Tox,
Tmem238, Gnl2, Etnk1, Xkr8, Tor1aip2, Rep15, Dscc1, Ddc, Pkn3, Lin9, Mlh3, Csnk2b, Alyref2, Amigo3, Wee2, Arrdc2, Polm, Rad21, Myo6, Siah1b, Itga6, Txnrd1, Mon1b, Med27, Psd2,
Scn2a, Rag1, Zfp422, Stx6, Napa, Rbpms2, Rapgefl1, Ptpn7, Cldn4, Ubxn2a, Tecpr2, Pgp, Ap4b1, Dcun1d4, Trav2, Gm14137, Epop, Ewsr1, Pipox, Tph2, Gcnt4, Zfp319, Slc2a1, Tpst1, Magi3,
Clec5a, B3galt6, Rpl28, Prkar2a, Camk1d, Nbr1, Ankrd46, Bckdhb, Supt5, Gpld1, Faap100, Arsb, Spdl1, Irag2, Cdhr18, Ssb, Ntaq1, Gm26965, Hemk2, Dusp9, Nfkbia, Ttc9c, Zfp691, S1pr2, Phldb1,
Appl1, Sned1, Ctla2a, Cdyl, Tspan32, Pacs2, Mfhas1, Cdhr4, Pitpnb, Jmjd7, Tomm6, 2900026A02Rik, Itgb5, Celsr3, Fam32a, Megf9, Spo11, Stk35, Pla2g6, Mob1a, Scd1, Meak7, Relb, Bcl2l1, H2ac10,
Hnrnpl, Fastkd3, Il7, Ccdc198, Rom1, Luc7l2, Rpgr, Qrsl1, Arhgef2, Lat2, Igkv6-17, Sv2b, Spin2c, Jtb, Nup43, Scaf1, Asns, Ago3, Snhg16, Prdm9, Intu, Isca1, Ep400, Usp18, Fkbp4,
Pip4k2b, Pafah1b1, Abcg2, Cdk19, Or10aa3, Sez6, Gatd3a, Ostc, Suclg2, Gbp10, Cym, Rfc5, Mrtfb, Ankrd6, Zfp354b, Slc17a8, Pcbp4, Eif2ak1, Naxd, Sdk1, Aco1, Trav18, Ccdc28b, Igkv6-23, Baz2a,
Vps26a, Mcoln1, Pdgfa, Psmd14, Iws1, Rab23, Ifi208, Dhx8, Fbxw8, Trmt44, Phykpl, Igkv6-14, Blvrb, Prodh, Cr2, Cnn2, Zscan22, Gm9945, Zrsr2-ps1, Ptgr2, Rngtt, Dcun1d1, Sim1, Zng1, Zfp628,
Lta4h, Ifi35, Mtr, Calml4, Myo1g, Myo18a, Napg, Spcs3, Igkv3-3, Zfp706, Ftsj3, Bag1, Mta2, Folr1, Extl1, Phb1, Twf1, Rpl38, Scarf1, Qser1, Tfap4, Supt4a, Myl4, Tigd2, Prkar1b,
Bbs5, Bltp1, Trpt1, Fuca1, Mlec, Lhx3, Rabep1, Atp6v0e, Ipp, Fam91a1, Igkv11-125, Zfp943, Ap1ar, Gipc2, Fntb, Cpne5, Zfp953, St8sia4, Tmc5, Bdh1, Pnp2, Zbtb10, Irgm1, Gm43552, Hecw2,
Arrb1, Gnpda1, Naca, Ggct, Gad2, Tshz1, Zfp420, Trim23, Lzic, Gpr45, Ogfrl1, Id2, Gamt, Enpp4, Lrp11, Sema4c, Zfp652, Sbf1, Nudt9, Ftsj1, Rbck1, Gnaq, Nr2c2, Ptpn23, Depdc7,
Amph, Dach2, Tec, Nfatc3, Maml1, Gm9903, Fpr2, Glce, Dll1, Rab1b, Acadl, Gdpgp1, Rcbtb2, Irs1, Slc22a14, Scn1a, Tada3, Cables1, Cnr1, Serp2, Ecpas, Trappc11, Ubap2, Tsc1, Cd52,
Tmem160, Zfp663, Top2b, Rpap1, Trpc4, Slc37a3, Nisch, Cit, Ltn1, Ripk1, Asap2, Zfp429, Llph, Zmynd19, Nostrin, Hif1an, Atg3, Cep70, Cenps, Oard1, Cdh3, Ckb, Itsn1, Hmbox1, Fez2,
Zfp511, Pfdn4, Gm42688, Phactr3, Gstm4, Atl2, Atp6v1a, Map3k1, Vdac2, Ucp2, Dbnl, Xkrx, Jade3, Idnk, Kyat1, Boll, Wiz, Map7d2, Snapc1, H2ac23, Psip1, Arhgdig, Stpg2, Mrps24, Eif4h,
Tmem132a, Abcb1b, Dnai4, Iglv3, Amotl1, Smim30, Slc22a4, Mfap1b, Cav2, Fyb1, Htra2, Abhd5, Cd24a, Nme5, Ebf4, Izumo4, Lypd1, Ciao1, Tmbim1, Eipr1, B3galt5, 1810024B03Rik, Drg1, Riok3, Fn3k,
Ier5, Aqr, Umad1, Aldh2, Tomm20, Sbds, Arhgap33, Acad10, Pcyox1, Mcee, Eif4ebp1, Otos, Eef1akmt2, Kctd17, Emc2, Il27ra, Evl, Lgi4, Ccdc38, Pou2af1, Snip1, Trbj1-6, Mtg2, Tbxa2r, Opn1sw,
Ampd3, Sart3, Fgfr3, Akt1s1, Zfp687, Khsrp, Gdpd1, Prpf38a, Ssr2, Slx9, Atp6v1f, Fbxw2, Gh, Hbegf, Atp5mc3, Plod1, Marchf1, Dnajc16, Phxr2, Cuedc1, Sell, Hdlbp, Nub1, Hcar1, Nkiras1,
Selenoo, Zmiz1, Tesmin, 4930503L19Rik, Resf1, Adora3, Nlrx1, Itfg1, Efcab14, Zranb2, Stc2, Acads, Cycs, Dixdc1, Arhgap15, Cd59b, Tmem214, Riiad1, Cwc15, Tnik, Zfp629, Mrpl58, Alg3, Ifi211, Zcchc8,
Erbb2, Tlnrd1, Cfap210, Nudt7, Ldlr, Rpp21, Zmynd11, Popdc3, Pkp3, Rab11fip1, Fcmr, Ece1, Rap1a, Btg2, Cpsf3, Fcgr1, Cnnm1, Ercc6l, Eif2b4, Zfp819, Fam131a, Utp14b, Fadd, Cggbp1, Mrps5,
Trappc3, Coa6, Ifi206, H2bw2, Cipc, Cemip2, Ift140, Mix23, Gtf2b, Mtpn, Grtp1, Vwa3b, Vcan, Fam240a, H2ax, Gngt2, Ldb1, A930002H24Rik, Paqr8, Comt, Gm28041, Atp2b2, Mcph1, Srfbp1, Klf3,
Zfp956, Chd9, Tmem242, Carinh, Map4k1, Taldo1, Nkx1-2, Zfp599, Trim25, Pitx2, Tjap1, Tk1, Igkv4-79, Fabp5, Fastk, Chsy3, Trim72, Nln, Pycard, Arl4c, Dock4, Tmem33, Gas7, Snx20, Hmgxb4,
Vwa5a, Zfp764l1, Tmem223, Mpv17l, Klf8, Zfp280b, Prdm1, Metrn, Trav14-1, Fry, Rint1, Sfmbt1, Il15, Efhd2, Gbp6, Fstl5, Shisa7, Anln, Clip2, Nkpd1, Ms4a19, Atad5, Bex6, Xrcc4, Cimip2b,
Nfatc2ip, Ighv10-3, Lin28a, Lgals1, Fam199x, Etfdh, Agps, Kcnh4, Taok3, Abraxas2, Trabd2b, Psmc3, Tbc1d8b, Myo1d, Papss1, Frmd5, Tnfsf8, Tsg101, Psmg1, Usp46, Man1a, Bbx, Rtp4, Dffa, Rubcnl,
Rassf2, Ciroz, Dars2, Arhgap22, Tnfrsf22, Usp30, Ush1g, Arglu1, Bcas2, Heyl, Zc3hav1, Brpf1, Aldh5a1, Gsk3a, Nup58, Mllt1, Tpp1, Usp43, Cnbd2, Phlpp1, Rab10, Cmtm4, S100a5, Aacs, Zfp386,
Smc5, Cr1l, Serp1, Tubb5, Creld2, Rnf122, Osbpl7, Ercc1, Slc26a8, Dna2, Wif1, Ppp5c, Leng9, Gfus, Zfp455, Adat2, Grb14, Cfi, Lats1, Cks2, Ift56, Smyd3, Anapc1, Kctd6, Derl2,
Mllt10, Hal, Hdac9, Parl, Gpr25, Poc1a, Kif18b, Creld1, Fut1, Dusp7, Virma, Rp2, Ndufa12, Agpat2, Stk24, Mrps2, Nol11, Cox8a, Tnfsf11, Oaf, Poglut1, Hnrnpu, Dync2i1, Uqcrc2, Phc2,
Prex1, Atrx, Scoc, Kif19a, Parvg, Phgr1, Atad1, Serpinf1, Stt3b, Rapgef2, Ypel1, Pex11b, Sardh, Drap1, Ganc, Pogk, Milr1, Barhl1, Adss2, Ube2b, Vav2, Meig1, Sbf2, 4932414N04Rik, Slc45a3,
Cdk2ap1, Sgpl1, Gm20661, Washc3, Cdca2, Sh3rf1, Gtf3c2, Npff, Exosc4, Cilk1, Cog6, Or10aa1, Bmp1, Dclre1c, Tspan6, Rrp8, Cabp1, Irf5, Zfp384, Grpel2, Ifi203, Setd3, Ltk, Anapc2, Rbbp6,
Pcdh18, Mavs, Fxyd4, Mri1, Washc2, Arl2, Tmem108, Zc2hc1a, Zfp661, Fbxo11, Odad4, Tnpo1, Tex10, Ypel2, Glis3, Gba2, Htra1, Ubl5, Lsm14b, Dennd5a, Tfpi, Mettl14, Gm20521, Rnf44, Cdiptos
